GO0042379 chemokine receptor binding
Homo sapiens, miEAA, miRWalk GO mature

microRNAs (4):
- hsa-miR-193b-3p
- hsa-miR-125a-5p
- hsa-miR-16-5p
- hsa-miR-98-5p
